Organism: Homo sapiens
Source: TFLink, small-scale evidence

Targets (9):
- ACKR3 (atypical chemokine receptor 3): inferred by curator [TRRUST]; PMID 19525223, 29087512, 23340301
- E2F1 (E2F transcription factor 1): inferred by curator [TFe_via_DoRothEA, TRRUST]; PMID 19491197, 22458515, 19015639, 19486893, 29087512
- EPHA2 (EPH receptor A2): chromatin immunoprecipitation assay, inferred by curator [GTRD, TRRUST]; PMID 27924024, 29087512, 22184117
- LRP8 (LDL receptor related protein 8): inferred by curator [TRRUST]; PMID 24076391, 29087512
- MYC (MYC proto-oncogene, bHLH transcription factor): chromatin immunoprecipitation assay, inferred by curator [GTRD, TRRUST]; PMID 29087512, 27924024, 24067369
- SIRT1 (sirtuin 1): inferred by curator [TFe_via_DoRothEA, TRRUST]; PMID 22458515, 19525223, 22064865, 19649206, 29087512
- STAT3 (signal transducer and activator of transcription 3): chromatin immunoprecipitation assay, inferred by curator [GTRD, TRRUST]; PMID 29087512, 27924024, 24067369
- VEGFA (vascular endothelial growth factor A): chromatin immunoprecipitation assay, inferred by curator [GTRD, TRRUST]; PMID 29087512, 27924024, 24067369
- VLDLR (very low density lipoprotein receptor): chromatin immunoprecipitation assay, inferred by curator [GTRD, TRRUST]; PMID 24076391, 29087512, 27924024

Transcription factor: HIC1 (HIC ZBTB transcriptional repressor 1)
